microRNA set: regulation of Fc receptor mediated stimulatory signaling pathway
Species: Homo sapiens
Database: miEAA, miRPathDB GO Biological process mature

microRNAs (3):
hsa-miR-205-5p, hsa-miR-505-3p, hsa-miR-628-5p
